Organism: Saccharomyces cerevisiae
Source: YeastEnrichr
Each entry lists genes annotated to a Gene Ontology biological process.

protein homooligomerization (GO:0051260): VPS4, IRE1, ATG9, STE2, DNM1
7-methylguanosine mRNA capping (GO:0006370): CET1, ABD1, CEG1, KIN28, CDC28, CTL1, SPT4, SPT5
positive regulation of protein localization to nucleus (GO:1900182): CDC55, CET1, CLA4, CDC48, SKY1, UFD1, NPL4
protein localization to nucleolar rDNA repeats (GO:0034503): TOF2, LRS4, FOB1, RPD3, CSM1
regulation of cell aging (GO:0090342): CGI121, SSA2, FOB1, TSA1, SSA1
histone deubiquitination (GO:0016578): SEM1, UBP8, SGF11, SUS1, UBP10, SGF73
AMN1: SCL1, VID30, CDC48, SGT2, UFD2, UFD1, APC5, RRT13
mitochondrial respiratory chain complex III assembly (GO:0034551): BCS1, QCR7, MZM1, FMP25, CBP6, CBP4, QCR9, CBP3
heme transport (GO:0015886): AAC3, AAC1, PUG1, PET9, TDH3
superoxide metabolic process (GO:0006801): CUP1-2, CUP1-1, CCS1, BEM1, SOD1
positive regulation of sequence-specific DNA binding transcription factor activity (GO:0051091): SLT2, KSS1, RPT6, SMK1, TOA2, SOD1, FUS3
age-dependent response to oxidative stress involved in chronological cell aging (GO:0001324): SCH9, RIM15, MSN2, SOD1, SOD2, MSN4
histidine biosynthetic process (GO:0000105): HIS4, HIS3, HIS6, HIS5, HIS7, HIS2, HIS1, PHO2
positive regulation of spindle pole body separation (GO:0010696): CLB5, CLB4, CLB3, CLB2, CDC28, CLB1, CDC5
negative regulation of mitotic cell cycle (GO:0045930): SKG6, CDC14, FIN1, CDH1, CDC28, TOS2
positive regulation of mitotic cell cycle (GO:0045931): MIH1, IGO2, IRC15, CDC28, RIM15, IGO1
negative regulation of meiotic cell cycle (GO:0051447): RME1, SNF3, HOS2, PDR16, HOS4, SET3, SIF2, CDC28
regulation of spindle assembly (GO:0090169): CLB5, CLB4, CLB3, CDC28, IPL1
sucrose catabolic process (GO:0005987): SNF2, MAL12, SUC2, SWI3, SWI1, SNF6, MAL32, SNF5
tryptophan biosynthetic process (GO:0000162): HIS6, TRP5, TRP4, TRP3, TRP2, TRP1
negative regulation of ATPase activity (GO:0032780): YRA1, HSP30, STF1, MCM2, INH1
positive regulation of transcription by galactose (GO:0000411): GAL4, GAL3, SSN3, SRB8, SSN2, RAS2, SSN8, GAL1
endocytic recycling (GO:0032456): VPS52, YPT1, RTT10, RRT2, DRS2, RCY1
Golgi vesicle budding (GO:0048194): SEC14, SEC13, VPS74, YPT1, DRS2, SEC31
regulation of endoplasmic reticulum unfolded protein response (GO:1900101): YAP1, DCR2, SKN7, PMT4, YPT1, PMT1, PMT2
PDS1: CBF2, MRC1, KIP1
box C/D snoRNP assembly (GO:0000492): TAH1, HSP82, PIH1, RVB1, RVB2, RSA1, HSC82, HIT1
nitrogen catabolite activation of transcription from RNA polymerase II promoter (GO:0001080): GCN4, UGA3, DAL82, GAT1, YAP7, GLN3, DAL81, URC2
intron homing (GO:0006314): SCEI, AI1, AI2, AI4, AI5_ALPHA
'de novo' pyrimidine nucleobase biosynthetic process (GO:0006207): CPA2, URA6, URA10, URA5, URA4, URA3, URA2, URA1
'de novo' IMP biosynthetic process (GO:0006189): ADE13, ADE1, ADE2, ADE17, ADE16, ADE8, ADE6, ADE4
regulation of nuclear-transcribed mRNA poly(A) tail shortening (GO:0060211): PKH2, RPB7, PKH1, PAB1, PKC1
glyoxylate cycle (GO:0006097): LEU2, DAL7, MLS1, CIT2, ICL1
leucine biosynthetic process (GO:0009098): BAT2, LEU4, BAT1, LEU2, LEU1, LEU9
galactose catabolic process via UDP-galactose (GO:0033499): GAL3, GAL7, YHR210C, GAL10, YNR071C, GAL1
galactose metabolic process (GO:0006012): GAL4, GAL3, GRE3, RBS1, GAL2, GAL80, PGM2, PGM1
negative regulation of kinase activity (GO:0033673): LRE1, LSP1, PIL1, SLN1, GAL80
negative regulation of sequence-specific DNA binding transcription factor activity (GO:0043433): KSS1, RPT6, PHO85, PCL5, GAL80
regulation of mitotic recombination (GO:0000019): SSL2, HST1, SGS1, HED1, HST2, RAD3, TOP2, TOP1
mannose metabolic process (GO:0006013): HXK2, HXK1, AMS1, GLK1, SEC53

Collection: GO Biological Process 2018
